Organism: Homo sapiens
Source: miEAA, GO Annotations indirect mature

microRNAs (6):
- hsa-miR-222-3p
- hsa-miR-1-3p
- hsa-miR-7113-5p
- hsa-miR-10b-5p
- hsa-miR-26b-5p
- hsa-miR-92b-3p

microRNA set: porphyrin-containing compound metabolic process (GO:0006778)
